# fto

Organism: Homo sapiens
Source: Harmonizome dataset GeneRIF Biological Term Annotations
Set type: biological term
Association: gene-biological term associations from literature-supported statements describing functions of genes
Measurement: association by literature curation

fat mass and obesity associated. This gene is a nuclear protein of the AlkB related non-haem iron and 2-oxoglutarate-dependent oxygenase superfamily but the exact physiological function of this gene is not known. Other non-heme iron enzymes function to reverse alkylated DNA and RNA damage by oxidative demethylation. Studies in mice and humans indicate a role in nervous and cardiovascular systems and a strong association with body mass index, obesity risk, and type 2 diabetes. [provided by RefSeq, Jul 2011] (NCBI Entrez Gene Database, 79068)

Genes (44):
- ADRB2 (adrenoceptor beta 2)
- ADRB3 (adrenoceptor beta 3)
- BDNF (brain derived neurotrophic factor)
- CDKAL1 (CDKAL1 threonylcarbamoyladenosine tRNA methylthiotransferase)
- CEBPA (CCAAT enhancer binding protein alpha)
- CREB1 (cAMP responsive element binding protein 1)
- CRP (C-reactive protein)
- ESR1 (estrogen receptor 1)
- FAIM2 (Fas apoptotic inhibitory molecule 2)
- FOXA2 (forkhead box A2)
- FTO (FTO alpha-ketoglutarate dependent dioxygenase)
- GARIN1B (golgi associated RAB2 interactor 1B)
- GHRL (ghrelin and obestatin prepropeptide)
- GNB3 (G protein subunit beta 3)
- HHEX (hematopoietically expressed homeobox)
- IGF2BP2 (insulin like growth factor 2 mRNA binding protein 2)
- INSIG2 (insulin induced gene 2)
- IRX3 (iroquois homeobox 3)
- ITGAL (integrin subunit alpha L)
- KCNJ11 (potassium inwardly rectifying channel subfamily J member 11)
- LEP (leptin)
- MAF (MAF bZIP transcription factor)
- MC4R (melanocortin 4 receptor)
- MTHFR (methylenetetrahydrofolate reductase)
- MTMR9 (myotubularin related protein 9)
- NAMPT (nicotinamide phosphoribosyltransferase)
- NEGR1 (neuronal growth regulator 1)
- NPC1 (NPC intracellular cholesterol transporter 1)
- NPFFR2 (neuropeptide FF receptor 2)
- NPY2R (neuropeptide Y receptor Y2)
- NRXN3 (neurexin 3)
- PON1 (paraoxonase 1)
- PPARG (peroxisome proliferator activated receptor gamma)
- PRRC2A (proline rich coiled-coil 2A)
- PTER (phosphotriesterase related)
- RBL2 (RB transcriptional corepressor like 2)
- SCG3 (secretogranin III)
- SERPINA12 (serpin family A member 12)
- SH2B1 (SH2B adaptor protein 1)
- SLC30A8 (solute carrier family 30 member 8)
- TCF7L2 (transcription factor 7 like 2)
- TMEM18 (transmembrane protein 18)
- UCP1 (uncoupling protein 1)
- UCP2 (uncoupling protein 2)
